microRNA set: negative regulation of striated muscle cell differentiation
Species: Mus musculus
Database: miEAA, miRPathDB GO Biological process mature

microRNAs (1):
mmu-miR-2861
